PD120689
Homo sapiens, Probes & Drugs

Targets (8):
- CAWG_05553: cellular pActivity 5.28
- FFP: biochemical pActivity 4.5
- KDM4E (lysine demethylase 4E): biochemical pActivity 4.85
- MAPK1 (mitogen-activated protein kinase 1): biochemical pActivity 4.55
- MAPT (microtubule associated protein tau): biochemical pActivity 4.6
- NPSR1 (neuropeptide S receptor 1): biochemical pActivity 5.0
- RORC (RAR related orphan receptor C): biochemical pActivity 5.28
- SKA: biochemical pActivity 5.71
